TILORONE
Homo sapiens, Probes & Drugs

Targets (10):
- CHRM1 (cholinergic receptor muscarinic 1): biochemical pActivity 6.38
- CHRM2 (cholinergic receptor muscarinic 2): biochemical pActivity 6.38
- CHRM3 (cholinergic receptor muscarinic 3): biochemical pActivity 6.38
- CHRM4 (cholinergic receptor muscarinic 4): biochemical pActivity 6.38
- CHRM5 (cholinergic receptor muscarinic 5): biochemical pActivity 6.38
- CHRNA7 (cholinergic receptor nicotinic alpha 7 subunit): biochemical pActivity 7.1; cellular pActivity 5.6
- DNAG: biochemical pActivity 4.16
- KMT2A (lysine methyltransferase 2A): biochemical pActivity 4.4
- MAPT (microtubule associated protein tau): biochemical pActivity 4.7
- REP: biochemical pActivity 5.39
